lower leg bone
Mus musculus, Alliance of Genome Resources curated wild-type expression

Identifier: EMAPA:35519
Parent terms: is a hindlimb bone; part of lower leg; part of hindlimb skeleton
Child terms with annotated genes: fibula (302); tibia (448)
Aspect: anatomical structure
Further genes annotated only to more specific terms: 448

Genes expressed here (7):
- Cdc42 (cell division cycle 42): (TS27, RT-PCR) PMID:25211221
- Arhgap18 (Rho GTPase activating protein 18): (TS27, RT-PCR) PMID:25211221
- Rac1 (Rac family small GTPase 1): (TS27, RT-PCR) PMID:25211221
- Rhoa (ras homolog family member A): (TS27, RT-PCR) PMID:25211221
- Arhgap6 (Rho GTPase activating protein 6): (TS27, RT-PCR) PMID:25211221
- Arhgap28 (Rho GTPase activating protein 28): (TS27, RT-PCR) PMID:25211221
- Rhoq (ras homolog family member Q): (TS27, RT-PCR) PMID:25211221
